Set: H3K4me3 A549 hg19 (part 1 of 2)
Species: Homo sapiens
Database: Enrichr library ENCODE Histone Modifications 2015
Set type: genes marked by a histone modification in a cell type, from ChIP-seq
Resource: http://genome.ucsc.edu/ENCODE/downloads.html

Genes (3893):
AACS, AAMDC, AASDH, ABAT, ABCB10, ABCC13, ABCC3, ABCD2, ABCE1, ABCG4, ABHD1, ABHD11, ABHD14A, ABHD14A-ACY1, ABHD14B, ABHD6, ABLIM1, ABLIM2, ABO, ABRACL, ACAD9, ACAN, ACAT2, ACE, ACHE,
ACO1, ACOT12, ACOT8, ACP2, ACP7, ACSS3, ACTA2, ACTN2, ACTR5, ACTRT3, ACVR1C, ACVR2A, ACY1, ACY3, ADAM11, ADAM15, ADAM23, ADAM28, ADAMTS17, ADAMTS6, ADAMTSL5, ADAP2, ADARB2-AS1, ADAT2, ADCK1,
ADCK2, ADGB, ADGRA1, ADGRA2, ADGRD1, ADGRF2P, ADGRF3, ADGRV1, ADI1, ADIPOR1, ADISSP, ADNP2, ADORA2B, ADPRH, ADRA1B, ADRB1, ADSL, AEBP2, AFAP1L1, AFDN, AFDN-DT, AFF2, AFG3L1P, AGBL4, AGBL5,
AGO2, AGPAT1, AGTPBP1, AGTR1, AHCY, AHCYL1, AHCYL2, AHDC1, AHSA1, AIFM1, AIG1, AIMP2, AIP, AK7, AK9, AKAP10, AKAP11, AKAP5, AKAP7, AKIP1, AKR1B10, AKR1C3, AKR7A2, AKTIP, ALDH1A1,
ALDH1A3, ALDH5A1, ALDH7A1, ALG11, ALG12, ALG8, ALG9, ALKAL1, ALKBH4, ALKBH7, ALOXE3, AMACR, AMBRA1, AMDHD1, AMER1, AMIGO1, AMIGO3, AMMECR1L, AMN1, AMPH, AMZ2, AMZ2P1, ANAPC1, ANAPC2, ANKDD1A,
ANKHD1, ANKHD1-EIF4EBP3, ANKIB1, ANKRD13A, ANKRD13D, ANKRD16, ANKRD18B, ANKRD18DP, ANKRD20A5P, ANKRD27, ANKRD31, ANKRD34B, ANKRD35, ANKRD36BP2, ANKRD44, ANKRD45, ANKRD63, ANKS1B, ANKS3, ANKUB1, ANO1, ANO3, ANPEP, ANXA2P2, ANXA2R,
ANXA9, AP2A1, AP2B1, AP3B2, AP4B1, AP5B1, AP5M1, AP5S1, AP5Z1, APBB1, APEX2, APH1B, APIP, APLF, APLN, APMAP, APOBEC3B, APOC1P1, APOL1, APOL6, APOLD1, APOM, APOOL, APP, APTX,
ARAP1, ARAP2, ARC, ARFIP1, ARFIP2, ARFRP1, ARG2, ARHGAP11A, ARHGAP11B, ARHGAP20, ARHGAP22, ARHGAP31, ARHGAP33, ARHGAP36, ARHGAP45, ARHGDIG, ARHGEF17, ARHGEF26, ARHGEF37, ARHGEF6, ARID3A, ARID3B, ARK2C, ARL1, ARL10,
ARL2, ARL2-SNX15, ARL6, ARL6IP1, ARL6IP4, ARL6IP6, ARMC10, ARMC3, ARMC6, ARMC7, ARMC9, ARMCX4, ARMH4, ARNT2, ARPC4, ARRDC4, ARSA, ARSD, ARSK, ART5, ARV1, ARVCF, ARX, AS3MT, ASAH2B,
ASAP3, ASB16-AS1, ASB3, ASB4, ASCC2, ASF1B, ASTE1, ASTN2, ASXL1, ASXL3, ATAD3A, ATF1, ATF4, ATG13, ATG2A, ATG3, ATG4B, ATG9A, ATL1, ATM, ATOH1, ATOSA, ATP11C, ATP12A, ATP13A4,
ATP23, ATP2C2, ATP5MC1, ATP5MK, ATP5PB, ATP6AP2, ATP6V0D1, ATP6V1H, ATP7B, ATP8A1, ATP8B1, ATRIP, ATRNL1, ATRX, ATXN10, ATXN7, ATXN7L2, AUNIP, AUTS2, AXL, AZIN2, B2M, B3GALNT2, B3GNT4, B3GNT7,
B3GNT9, B4GALT4, B4GALT7, B9D1, B9D2, BAALC, BACE1, BAG4, BAIAP2, BAIAP3, BAK1, BANF1, BATF2, BATF3, BBLN, BBS9, BBX, BCAM, BCAP29, BCAS3, BCAT2, BCL2L14, BCL2L15, BCO2, BCORP1,
BCS1L, BDKRB2, BEND5, BEX2, BEX4, BFAR, BICD1, BICDL3P, BID, BIN1, BLM, BLMH, BLOC1S3, BLTP2, BLZF1, BMAL1, BMF, BMP2, BMP3, BMP5, BMP8B, BMPR1A, BMS1, BMS1P4, BOD1,
BOK, BOK-AS1, BORA, BPHL, BPNT1, BRD3OS, BRF2, BRINP1, BRPF1, BRPF3, BRSK1, BRWD1, BSCL2, BSDC1, BSN, BSN-DT, BST1, BTAF1, BTBD19, BTBD6, BTN3A1, BTN3A2, BTN3A3, BYSL, BZW2,
C11ORF48, C12orf42, C12orf56, C14orf132, C16orf46, C18orf54, C19orf44, C19orf73, C1orf220, C1orf226, C1orf53, C1QL2, C1QL4, C1R, C1RL-AS1, C1S, C2CD2L, C2CD4C, C2orf42, C3orf38, C3orf62, C3orf70, C4BPB, C4orf36, C4orf51,
C5orf24, C6orf52, C6orf62, C8orf34, C9orf163, C9orf78, CA11, CA2, CA4, CA5B, CA9, CABCOCO1, CABP1, CABYR, CACFD1, CACNA1C, CACNA1D, CACNB2, CACNG6, CADM4, CALB2, CALCB, CALCRL, CAMK1, CAMK2N2,
CAMK4, CAMSAP1, CAMSAP3, CAMTA1, CAP2, CAPN10, CAPN2, CAPN5, CAPN8, CAPRIN2, CAPS2, CARD11, CARD16, CARD8-AS1, CARHSP1, CARINH, CARMIL2, CASK, CASP10, CASP2, CASP6, CASP8AP2, CASP9, CASR, CASTOR3P,
CATSPERE, CBLL1, CBX2, CBX3P2, CBY1, CCDC102A, CCDC107, CCDC110, CCDC121, CCDC126, CCDC136, CCDC142, CCDC144BP, CCDC149, CCDC15, CCDC174, CCDC180, CCDC184, CCDC186, CCDC22, CCDC24, CCDC28B, CCDC38, CCDC39, CCDC40,
CCDC57, CCDC6, CCDC63, CCDC74A, CCDC74B, CCDC77, CCDC82, CCDC88C, CCDC92, CCDC97, CCL20, CCN1, CCN4, CCNA1, CCND2, CCNE1, CCNG2, CCNI, CCNO, CCNT1, CCRL2, CCS, CCT4, CCT6A2P, CCT6A3P,
CCZ1, CD151, CD200, CD200R1L, CD274, CD2BP2, CD40, CD68, CD80, CDC14A, CDC14B, CDC23, CDC25C, CDC26, CDC37L1, CDC42, CDC42BPB, CDC42EP3, CDC42EP5, CDC42SE1, CDCA2, CDH10, CDH18, CDH19, CDH2,
CDH23, CDH9, CDHR1, CDK11A, CDK11B, CDK13, CDK20, CDK5R1, CDK6, CDKL4, CDKN2AIP, CDON, CDR1, CDV3, CDYL2, CEBPA, CELSR3, CENATAC, CENPBD1P, CENPH, CENPL, CENPN, CENPP, CENPQ, CENPT,
CEP104, CEP126, CEP131, CEP162, CEP170B, CEP250, CEP41, CEP43, CEP44, CEP57, CEP57L1, CEP70, CEP83, CERK, CERS2, CES2, CES3, CETN3, CFAP144, CFAP161, CFAP221, CFAP263, CFAP298, CFAP410, CFAP418,
CFAP43, CFAP46, CFAP47, CFAP68, CFAP69, CFAP77, CFAP91, CFAP92, CFI, CFL1, CFTR, CGGBP1, CGREF1, CHAC1, CHCHD1, CHCHD4, CHCHD5, CHD2, CHD5, CHERP, CHFR, CHGA, CHMP4A, CHMP4C, CHORDC1,
CHRAC1, CHRDL1, CHRDL2, CHRNA6, CHRNB2, CHST13, CHST7, CHSY1, CHSY3, CIAO2B, CIB2, CIBAR1, CIBAR1-DT, CIDECP1, CIMIP2C, CIMIP5, CIPC, CIRBP, CIRSR, CISD2, CISH, CKAP5, CLBA1, CLCF1, CLCN7,
CLDN11, CLEC12A, CLEC2B, CLIC3, CLMP, CLP1, CLPSL2, CLPTM1L, CLSTN2, CLUL1, CLVS2, CLXN, CLYBL, CMSS1, CNIH4, CNN2, CNNM2, CNOT3, CNOT6L, CNOT9, CNP, CNPY1, CNPY4, CNR1, CNTFR,
CNTN1, CNTN4, CNTNAP1, COA5, COCH, COG7, COL4A3, COL4A4, COL4A5, COL5A3, COL6A2, COL6A4P1, COL8A2, COMMD1, COMMD10, COPB1, COPG1, COPG2, COPS6, COPS8, COQ10B, COQ5, COQ6, COQ9, CORO1A,
CORO1B, CORO2A, COX15, COX4I1, COX7A2, COXFA4L3, CPA4, CPA6, CPB2, CPE, CPEB2, CPNE2, CPNE7, CPNE8, CPS1, CPSF2, CPSF4, CPSF7, CPTP, CR1L, CRABP2, CRACDL, CRACR2A, CRAMP1, CREB3L1,
CREB5, CREG1, CRELD1, CRELD2, CRIP3, CRISPLD2, CRLF2, CRNDE, CRYL1, CRYZ, CSDC2, CSF2, CSRP2, CSTA, CTDNEP1, CTDP1, CTDSP2, CTDSPL2, CTH, CTNNA2, CTNNB1, CTNNBIP1, CTNS, CTPS2, CTSC,
CTTNBP2NL, CTU2, CTXN1, CUL1, CUL4A, CUL9, CXCL1, CXCL12, CYB561A3, CYB561D2, CYB5D1, CYB5D2, CYB5R1, CYB5R2, CYP26A1, CYP2J2, CYP2S1, CYP2U1, CYP39A1, CYP4F22, CYP4V2, CYREN, CYRIA, CYS1, DAAM2,
DACH2, DACT1, DACT2, DAGLB, DALRD3, DAP3, DAPK2, DAPK3, DARS2, DBI, DBIL5P, DBP, DCAF11, DCAF16, DCAF17, DCHS2, DCPS, DCTN5, DDC, DDO, DDX11, DDX12P, DDX42, DDX51, DDX54,
DDX55, DDX59, DDX6, DDX60L, DEF8, DEGS1, DEGS2, DEMA1, DENND1A, DENND1B, DENND2C, DENND6B, DEPP1, DET1, DEXI, DFFB, DGAT2, DGCR6L, DGKG, DGKH, DHCR7, DHDDS, DHFR2, DHH, DHODH,
DHRS4, DHRS4L1, DHX29, DHX33, DHX35, DHX38, DHX57, DIAPH3, DIDO1, DIP2A, DIP2C-AS1, DIPK1A, DIPK2A, DIRC3, DIS3L, DISC1, DISP2, DISP3, DKK3, DLG1, DLL1, DLX1, DLX3, DMAC2L, DMAP1,
DMRT1, DMRT2, DMRT3, DMXL1, DNAAF11, DNAAF19, DNAAF3, DNAAF8, DNAH11, DNAH12, DNAH14, DNAH6, DNAI2, DNAI3, DNAJA2, DNAJB2, DNAJB5, DNAJB9, DNAJC13, DNAJC19, DNAJC27, DNAJC27-AS1, DNAJC3, DNAJC6, DNM1,
DNMT3A, DNPEP, DOC2A, DOCK3, DOCK7, DOCK8, DOK6, DOK7, DOLK, DOP1B, DPCD, DPH3, DPH7, DPP7, DPP9, DPY19L1, DPY19L2P2, DPY19L2P3, DPY19L2P4, DPY30, DPYSL5, DRAXIN, DRC1, DRC2, DRC5,
DRC7, DSC3, DSEL, DSN1, DTL, DTNA, DTWD1, DTX3L, DTX4, DUOX2, DUOXA2, DUS2, DUS4L, DUSP18, DUSP19, DXO, DYNC1I1, DYNC2I2, DYNLRB1, DYNLRB2, DYNLT1, DYNLT2, DYNLT2B, DYNLT3, DYRK1B,
DYRK2, DZANK1, DZIP1L, EBF1, EBF2, EBI3, EBLN3P, ECD, ECHDC3, ECPAS, EDA, EDC3, EDEM3, EEF1A2, EEF1AKMT2, EEF1AKMT3, EEF1D, EEF1DP3, EEF2, EEF2KMT, EFCAB6, EFCAB7, EFCC1, EFHB, EFHC2,
EFNA4, EFNB2, EFTUD2, EGFEM1P, EGOT, EHHADH, EID3, EIF1B, EIF2B1, EIF2S1, EIF3F, EIF3I, EIF3L, EIF4ENIF1, EIF6, ELAPOR2, ELAVL2, ELFN2, ELL3, ELMO1, ELOB, ELOF1, ELOVL3, ELOVL6, ELOVL7,
ELP1, ELP2, EMC3, EMC4, EMC7, EMC8, EMID1, EMILIN3, EML5, EMSY, EMX2, EN2, ENDOV, ENHO, ENO4, ENOSF1, ENOX1, ENPEP, ENPP1, ENPP2, ENPP4, ENTPD2, ENTPD3, ENTPD3-AS1, ENTPD6,
ENTR1, ENTREP2, ENTREP3, ENY2, EOGT, EPB41L3, EPB41L4A, EPB41L4A-AS1, EPC2, EPCAM, EPG5, EPHX4, EPM2A, EPN2, EPSTI1, ERAP1, ERBB2, ERCC1, ERCC2, ERCC6, ERCC6L2-AS1, ERG28, ERICH6, ERICH6B, ERLEC1,
ERLIN1, ERLN, ERMAP, ESRP1, ESYT1, ESYT3, ETNK2, ETS1, ETS2, EWSR1, EXD3, EXOC3, EXOC5, EXOSC7, EXOSC8, F5, FABP5, FABP5P3, FADS6, FAF2, FAH, FAHD1, FAHD2A, FAHD2B, FAM110C,
FAM111A, FAM117A, FAM117B, FAM124A, FAM13C, FAM153CP, FAM162B, FAM163A, FAM168A, FAM185A, FAM186A, FAM201A, FAM216A, FAM218A, FAM222A, FAM225B, FAM229B, FAM234B, FAM47E-STBD1, FAM50B, FAM53A, FAM66C, FAM81A, FAM86B1, FAM86C1P,
FAM86FP, FAM89B, FAM91A1, FAN1, FANCB, FANCC, FANCM, FARP2, FARS2, FASTKD2, FAXC, FBF1, FBLN5, FBLN7, FBN2, FBRSL1, FBXL13, FBXL18, FBXL21P, FBXL6, FBXO10, FBXO16, FBXO17, FBXO2, FBXO21,
FBXO25, FBXO3, FBXO36, FBXO38, FBXO39, FBXO45, FBXO47, FCHSD1, FCSK, FDX1, FDXR, FER1L6-AS1, FFAR4, FGF12, FGF14-IT1, FGF19, FGF22, FGFR1OP2, FGFR2, FGGY, FGL1, FHAD1, FHIP1A, FIBCD1, FIBIN,
FIG4, FKBP7, FLCN, FLJ16779, FLJ22184, FLJ30679, FLJ33065, FLJ42393, FLJ43390, FLT1, FLT3LG, FLT4, FLYWCH2, FMC1, FMO4, FMO5, FN3K, FNDC4, FOCAD, FOS, FOXJ1, FOXM1, FOXO4, FOXP2, FOXQ1,
FOXRED2, FRAT2, FREM2, FRMD3, FRMD4B, FRMPD1, FRS2, FSD1, FST, FTH1, FTL, FTSJ1, FUCA1, FUNDC2, FUT2BP, FUZ, FXYD5, FYTTD1, FZD1, FZD2, FZD6, FZD7, FZD8, FZD9, G0S2,
GAB1, GABARAPL2, GABBR2, GABPB1-IT1, GABPB2, GABRQ, GAD2, GADL1, GALNS, GALNT12, GALNTL6, GAN, GAREM2, GARIN5A, GARS1, GART, GAS2L1, GATA4, GATC, GBE1, GBGT1, GBP1, GBP2, GBX1, GCH1,
GCHFR, GCOM1, GDF6, GDF7, GDPD5, GEMIN2, GFOD3P, GFRA2, GGA1, GGA3, GGT7, GIMAP2, GIN1, GIPC1, GIPC3, GK, GLA, GLB1L, GLB1L2, GLI3, GLIDR, GLIPR2, GLMN, GLMP, GLOD4,
GLP1R, GLRA2, GLRA3, GLS, GLS2, GLT8D1, GLT8D2, GLTP, GLUD2, GLYATL1, GLYCTK, GM2A, GMCL1, GMDS, GMPR2, GNAO1, GNAQ, GNAS, GNAZ, GNG13, GNG7, GNMT, GNPDA1, GNPTG, GNS,
GOLIM4, GOLT1A, GOLT1B, GON7, GORASP1, GOT1, GPALPP1, GPAT3, GPATCH1, GPATCH11, GPATCH2, GPC2, GPC5, GPI, GPN1, GPN3, GPR107, GPR137, GPR155, GPR162, GPR20, GPR27, GPR3, GPR83, GPR87,
GPRASP3, GPRC5A, GPRC5B, GPRC5C, GPRIN2, GPT2, GPX1, GRB14, GRHL1, GRIA2, GRIN2C, GRIN3B, GRK3, GRM3, GRWD1, GSC, GSTK1, GSTM4, GSTO2, GTF2E1, GTF2F1, GTF2F2, GTF2H2C, GTF2H2C_2, GTF2H3,
GTF3C1, GTPBP10, GTPBP8, GULP1, GUSBP4, GUSBP5, GYG2, GYG2P1, H2AC12, H2AC20, H2AC25, H2BC12, H2BC15, H2BC18, H2BC21, H2BC26, H2BC4, H2BP1, H3C13, H4C11, H4C8, HACD1, HACD2, HACD4, HACL1,
HAGH, HAO1, HAP1, HARS1, HARS2, HAS2, HAUS2, HAUS5, HAUS6, HAUS7, HBEGF, HBP1, HCN2, HCN3, HDAC1, HDAC11, HDAC3, HDAC4, HDAC5, HDAC6, HDGFL3, HDIP1, HEATR5B, HEATR6, HEBP1,
HECTD2, HECTD4, HECW2, HELZ2, HENMT1, HERC2P2, HERC3, HERC5, HES2, HEXIM1, HEXIM2, HEYL, HIBCH, HIP1, HIRA, HIRIP3, HIVEP3, HLF, HMBOX1, HMG20A, HMG20B, HMGCLL1, HMGCR, HMMR, HMSD,
HMX2, HNRNPF, HNRNPH2, HNRNPUL2, HNRNPUL2-BSCL2, HOOK1, HOXA13, HOXB8, HOXC10, HOXC9, HOXD4, HPCA, HPDL, HPGD, HPGDS, HPSE, HRH2, HS1BP3, HS6ST3, HSD11B2, HSD17B7, HSD17B7P2, HSDL2, HSF1, HSPA12A,
HSPA4, HTR1B, HTR7, HTR7P1, HTRA2, HTT, HUNK, HYAL3, HYDIN, HYI, HYKK, ICAM1, IDH3G, IDI1, IDNK, IDO1, IFFO2, IFI6, IFIH1, IFIT1, IFIT2, IFITM2, IFNAR2, IFNLR1, IFRD1,
IFT172, IFT22, IFT27, IFT52, IFT56, IFT70B, IGF2BP2, IGF2BP3, IGFBP3, IGFBPL1, IGHMBP2, IGSF8, IGSF9, IGSF9B, IKZF2, IKZF3, IL10RA, IL11RA, IL13RA1, IL17D, IL1RAPL2, IL20RB, IL4I1, IL6, IL6R,
IMP4, INAFM1, INCA1, ING1, ING2, ING3, INGX, INHBB, INKA1, INKA2, INO80, INO80D, INO80E, INPP5A, INPP5F, INPP5J, INPP5K, INSL4, INSM2, INTS13, INTS7, IPMK, IQCC, IQCN, IQGAP1,
IQGAP2, IQUB, IRAK3, IRAK4, ISCA2, ISG15, ISL2, ISM2, IST1, ISY1, ISY1-RAB43, ITCH, ITGA1, ITGA10, ITGA2, ITGA5, ITGAX, ITGB1BP1, ITGB3BP, ITGB8, ITM2C, ITPKC, ITPR3, ITSN2, IVD,
IZUMO1, JADE2, JAK2, JAZF1, JAZF1-AS1, JDP2, JKAMP, JMJD1C, JMJD6, JOSD2, JPH1, JPX, JRK, JRKL, JTB, JUNB, KAAG1, KANK3, KANK4, KAT2B, KAT6A, KATNB1, KAZALD1, KAZN, KBTBD11,
KBTBD4, KCNA4, KCNA7, KCNAB2, KCNC2, KCNC4, KCNF1, KCNH4, KCNJ11, KCNJ12, KCNJ16, KCNJ8, KCNK6, KCNK9, KCNMB4, KCNQ5, KCNS2, KCNT1, KCNT2, KCNV1, KCTD10, KCTD13, KCTD15, KCTD19, KCTD20,
KCTD7, KDELR3, KDF1, KDM1B, KDM5B, KDM5C, KDSR, KHDRBS2, KHDRBS3, KHNYN, KIAA0319L, KIAA0513, KIAA0586, KIAA0753, KIAA0825, KIAA1328, KIAA1549, KIF12, KIF14, KIF17, KIF19, KIF1A, KIF24, KIF5A, KIF5C,
KIF6, KIF9, KIRREL1, KIRREL2, KLC2, KLC3, KLC4, KLF15, KLHDC4, KLHDC7A, KLHDC8B, KLHDC9, KLHL17, KLHL18, KLHL22, KLHL23, KLHL26, KLHL32, KLHL35, KMT5A, KMT5B, KNDC1, KNL1, KPNA7, KPTN,
KRABD3, KRABD4, KRAS, KREMEN2, KRIT1, KRT10-AS1, KRTAP10-5, KRTCAP2, KY, L3HYPDH, L3MBTL4, LACC1, LAMA2, LAMB2, LAMC3, LANCL1, LANCL2, LANCL3, LAPTM4B, LAT2, LBX1, LDB1, LDHC, LENG9, LETM1,
LETM2, LGALS3, LGALS3BP, LGALSL, LGI3, LGR5, LGR6, LHFPL1, LHFPL2, LHFPL5, LIMA1, LIN28B, LIN52, LINC00111, LINC00114, LINC00115, LINC00240, LINC00313, LINC00410, LINC00460, LINC00471, LINC00479, LINC00862, LINC01433, LINC01530,
LINC01546, LINC01559, LINC02870, LINC02872, LINC02913, LINGO1, LIPT1, LIX1L, LLGL2, LLPH, LMCD1, LMLN, LMNTD1, LNP1, LNPEP, LOC100127983, LOC100128292, LOC100128398, LOC100128531, LOC100128788, LOC100128977, LOC100129046, LOC100129361, LOC100129427, LOC100129518,
LOC100129662, LOC100130093, LOC100130238, LOC100130522, LOC100130557, LOC100130700, LOC100130855, LOC100130950, LOC100130987, LOC100131067, LOC100131366, LOC100131496, LOC100131551, LOC100131655, LOC100132352, LOC100132707, LOC100133315, LOC100133957, LOC100133991, LOC100144597, LOC100190938, LOC100233209, LOC100271836, LOC100287015, LOC100287042,
LOC100287177, LOC100287482, LOC100287944, LOC100288069, LOC100288198, LOC100288748, LOC100288846, LOC100288974, LOC100289178, LOC100289341, LOC100289495, LOC100289509, LOC100289561, LOC100294362, LOC100306951, LOC100422737, LOC100499227, LOC100499484, LOC100505681, LOC100505702, LOC100505715, LOC100505854, LOC100505876, LOC100505894, LOC100505989,
LOC100506023, LOC100506085, LOC100506178, LOC100506314, LOC100506343, LOC100506368, LOC100506385, LOC100506409, LOC100506451, LOC100506474, LOC100506660, LOC100506688, LOC100506757, LOC100506874, LOC100506930, LOC100507373, LOC100507462, LOC100507589, LOC100630923, LOC100652846, LOC100859930, LOC113230, LOC144481, LOC144486, LOC145837,
LOC146336, LOC148413, LOC148709, LOC150568, LOC151174, LOC152225, LOC152742, LOC154761, LOC155060, LOC170425, LOC201617, LOC202181, LOC220729, LOC253039, LOC254128, LOC255512, LOC257358, LOC283089, LOC283143, LOC283392, LOC283481, LOC283683, LOC284023, LOC284276, LOC284385,
LOC284751, LOC285074, LOC285540, LOC286002, LOC286189, LOC286467, LOC338799, LOC339529, LOC339803, LOC340544, LOC374443, LOC375190, LOC375295, LOC386758, LOC387723, LOC387895, LOC389705, LOC389765, LOC389791, LOC392232, LOC400027, LOC400456, LOC400657, LOC400752, LOC401397,
LOC401463, LOC439990, LOC439994, LOC440117, LOC440173, LOC440288, LOC441177, LOC441242, LOC442421, LOC550643, LOC641298, LOC642236, LOC642846, LOC642852, LOC643037, LOC643201, LOC643387, LOC643542, LOC643733, LOC646324, LOC646762, LOC646851, LOC648691, LOC727710, LOC728024,
LOC728084, LOC728323, LOC728554, LOC728613, LOC728723, LOC728739, LOC728743, LOC728752, LOC728819, LOC729156, LOC729178, LOC729234, LOC729852, LOC729911, LOC730102, LOC731223, LOC91149, LOC96610, LONP2, LPAR3, LPAR5, LPCAT4, LPIN3, LPXN, LRAT,
LRFN2, LRFN3, LRFN4, LRP1, LRP3, LRRC14, LRRC15, LRRC31, LRRC32, LRRC37A3, LRRC3B, LRRC40, LRRC42, LRRC45, LRRC4B, LRRC57, LRRC71, LRRC8B, LRRK2, LRRN1, LRWD1, LSM3, LSM7, LSS, LTBP2,
LTBP3, LUM, LUZP2, LVRN, LY75, LY75-CD302, LYAR, LYPD5, LYPD6B, LYPLA2, LYRM2, LYRM7, LYRM9, LYSET, LYSMD1, LZIC, LZTR1, MACF1, MACROD2, MAD2L2, MADD, MAEA, MAF, MAF1, MAGEE2,
MAL2, MAN1A1, MAN1B1, MAN2C1, MANF, MANSC1, MAP2K5, MAP2K7, MAP3K10, MAP3K13, MAP3K14, MAP3K3, MAP4, MAP4K2, MAP6, MAPDA, MAPK12, MAPK3, MAPK9, MAPKAPK3, MAPKAPK5-AS1, MARCHF4, MARK1, MARVELD1, MAST2,
MAST4, MASTL, MATCAP1, MATN3, MAU2, MAX, MB21D2, MBLAC1, MBOAT4, MBTD1, MCC, MCFD2, MCIDAS, MCM4, MCM8, MCMDC2, MCOLN3, MCPH1, MCRIP1, MCRS1, MCTP1, MDGA1, MDH1B, ME2, MEA1,
MEAK7, MED11, MED20, MED24, MED25, MED31, MED8, MEDAG, MEGF6, MEIOC, MEIS1, MELTF-AS1, MERTK, METTL1, METTL18, METTL23, METTL24, METTL26, METTL2A, METTL5, MEX3B, MFAP3, MFGE8, MFN1, MFNG
